Organism: Caenorhabditis elegans
Source: Alliance of Genome Resources disease annotations
Evidence codes: IEA electronic annotation; IMP mutant phenotype

Associated genes (67):
- spl-2 (sphinganine-1-phosphate aldolase): implicated via orthology, IEA based on Sply (Dme)
- coq-6 (Ubiquinone biosynthesis monooxygenase COQ6, mitochondrial): implicated via orthology, IEA based on COQ6 (Sce), Coq6 (Dme)
- acn-1 (Inactive angiotensin-converting enzyme-related protein): implicated via orthology, IEA based on Ace (Rno)
- del-1 (Amiloride-sensitive sodium channel subunit alpha;Degenerin del-1): implicated via orthology, IEA based on Scnn1a (Rno), Scnn1b (Rno) | marker via orthology, IEA based on Scnn1a (Rno), Scnn1b (Rno), Scnn1g (Rno)
- F53E2.2 (Actin-depolymerizing factor 1): marker via orthology, IEA based on Cfl1 (Rno)
- gpx-1 (Glutathione peroxidase 1): marker via orthology, IEA based on GPX4 (Hsa)
- basl-1 (Aromatic-L-amino-acid decarboxylase): marker via orthology, IEA based on Ddc (Rno)
- spl-3 (sphinganine-1-phosphate aldolase): implicated via orthology, IEA based on Sply (Dme)
- syg-2 (Nephrin;Synaptogenesis protein syg-2): implicated, IMP PMID:20233749 | implicated via orthology, IEA based on Nphs1 (Mmu), nphs1 (Dre), sns (Dme) | marker via orthology, IEA based on Nphs1 (Rno)
- irk-3 (IRK_C domain-containing protein;Inward rectifier potassium channel C-terminal domain-containing protein): marker via orthology, IEA based on Kcnj1 (Rno)
- unc-8 (Degenerin unc-8): marker via orthology, IEA based on Scnn1a (Rno), Scnn1b (Rno), Scnn1g (Rno) | implicated via orthology, IEA based on Scnn1a (Rno), Scnn1b (Rno)
- coq-8 (Atypical kinase coq-8, mitochondrial): implicated via orthology, IEA based on Coq8 (Dme)
- gpx-6 (Glutathione peroxidase): marker via orthology, IEA based on GPX4 (Hsa)
- kat-1 (Acetyl-CoA acetyltransferase homolog, mitochondrial): marker via orthology, IEA based on Acat1 (Rno)
- nep-1 (Neprilysin-1): marker via orthology, IEA based on Ece1 (Rno)
- mboa-2 (O-acyltransferase;diacylglycerol O-acyltransferase): marker via orthology, IEA based on Dgat1 (Rno)
- gpx-5 (Glutathione peroxidase): marker via orthology, IEA based on GPX3 (Hsa), Gpx1 (Rno), Gpx3 (Rno)
- sto-3 (Stomatin-3): marker via orthology, IEA based on Nphs2 (Rno)
- asic-1 (Degenerin-like protein asic-1): marker via orthology, IEA based on Scnn1a (Rno), Scnn1b (Rno), Scnn1g (Rno) | implicated via orthology, IEA based on Scnn1a (Rno), Scnn1b (Rno)
- srp-6 (Serpin domain-containing protein): marker via orthology, IEA based on Serpinc1 (Rno)
- sod-3 (Superoxide dismutase): marker via orthology, IEA based on SOD2 (Hsa)
- tdc-1 (Tyrosine decarboxylase): marker via orthology, IEA based on Ddc (Rno)
- T18D3.9 (Mitochondrial inner membrane protein Mpv17): implicated via orthology, IEA based on Mpv17 (Mmu)
- rme-6 (Receptor-mediated endocytosis protein 6): implicated via orthology, IEA based on Gapvd1 (Dme)
- T02G5.7 (Acetyl-CoA C-acetyltransferase): marker via orthology, IEA based on Acat1 (Rno)
- Y55F3BR.2 (BPTI/Kunitz inhibitor domain-containing protein;EB domain-containing protein): marker via orthology, IEA based on TFPI (Hsa)
- srp-7 (Serpin domain-containing protein): marker via orthology, IEA based on Serpinc1 (Rno); IEA based on SERPINC1 (Hsa)
- ctns-1 (Cystinosin homolog): implicated via orthology, IEA based on CTNS (Hsa)
- del-4 (Amiloride-sensitive sodium channel): marker via orthology, IEA based on Scnn1a (Rno), Scnn1b (Rno), Scnn1g (Rno) | implicated via orthology, IEA based on Scnn1a (Rno), Scnn1b (Rno)
- tag-290 (BPTI/Kunitz inhibitor domain-containing protein): marker via orthology, IEA based on TFPI (Hsa)
- itsn-1 (Intersectin-1;SH3 domain-containing protein): implicated via orthology, IEA based on Itsn2 (Mmu)
- sma-2 (Dwarfin sma-2;MH2 domain-containing protein): marker via orthology, IEA based on Smad1 (Rno)
- asic-2 (Degenerin-like protein asic-2): marker via orthology, IEA based on Scnn1a (Rno), Scnn1b (Rno), Scnn1g (Rno) | implicated via orthology, IEA based on Scnn1a (Rno), Scnn1b (Rno)
- paf-2 (Platelet-activating factor acetylhydrolase homolog 2): marker via orthology, IEA based on PLA2G7 (Hsa), Pla2g7 (Rno)
- syg-1 (Ig-like domain-containing protein;Synaptogenesis protein syg-1): implicated, IMP (ky652) PMID:20233749 | implicated via orthology, IEA based on kirre (Dme)
- deg-1 (Degenerin deg-1): marker via orthology, IEA based on Scnn1a (Rno), Scnn1b (Rno), Scnn1g (Rno) | implicated via orthology, IEA based on Scnn1a (Rno), Scnn1b (Rno)
- paf-1 (1-alkyl-2-acetylglycerophosphocholine esterase): marker via orthology, IEA based on PLA2G7 (Hsa), Pla2g7 (Rno)
- gldi-2 (EGF-like domain-containing protein): marker via orthology, IEA based on Vldlr (Rno)
- sto-1 (Band 7 domain-containing protein;Stomatin-1): marker via orthology, IEA based on Nphs2 (Rno) | implicated via orthology, IEA based on Nphs2 (Mmu)
- cpl-1 (Cathepsin L-like): marker via orthology, IEA based on Ctsl (Rno)
- nep-10 (NEPrilysin metallopeptidase family): marker via orthology, IEA based on Ece1 (Rno)
- gpx-4 (Glutathione peroxidase): marker via orthology, IEA based on GPX3 (Hsa), Gpx1 (Rno), Gpx3 (Rno)
- nep-23 (NEPrilysin metallopeptidase family): marker via orthology, IEA based on Ece1 (Rno)
- cdap-2 (SH3 domain-containing protein): implicated via orthology, IEA based on cindr (Dme)
- acl-6 (Phospholipid/glycerol acyltransferase domain-containing protein;putative glycerol-3-phosphate acyltransferase, mitochondrial): marker via orthology, IEA based on Gpam (Rno)
- sto-5 (Band 7 domain-containing protein): marker via orthology, IEA based on Nphs2 (Rno)
- mlt-11 (Papilin): marker via orthology, IEA based on TFPI (Hsa)
- srp-8 (Serpin domain-containing protein): marker via orthology, IEA based on Serpinc1 (Rno); IEA based on SERPINC1 (Hsa)
- coq-2 (4-hydroxybenzoate polyprenyltransferase, mitochondrial): implicated via orthology, IEA based on Coq2 (Dme)
- mec-2 (Band 7 domain-containing protein;Mechanosensory protein 2): implicated, IMP PMID:24596097
- T06A4.1 (Peptidase M14 domain-containing protein;Zinc carboxypeptidase A 1): marker via orthology, IEA based on CPB2 (Hsa)
- mboa-1 (O-acyltransferase): marker via orthology, IEA based on Soat2 (Rno)
- mec-10 (Degenerin mec-10): implicated via orthology, IEA based on Scnn1a (Rno), Scnn1b (Rno) | marker via orthology, IEA based on Scnn1a (Rno), Scnn1b (Rno), Scnn1g (Rno)
- plc-1 (1-phosphatidylinositol 4,5-bisphosphate phosphodiesterase epsilon-1;Phosphoinositide phospholipase C): implicated via orthology, IEA based on PLCE1 (Hsa)
- F02D8.4 (Peptidase M14 domain-containing protein): marker via orthology, IEA based on CPB2 (Hsa)
- spl-1 (Sphingosine-1-phosphate lyase): implicated via orthology, IEA based on Sply (Dme)
- bas-1 (Aromatic-L-amino-acid decarboxylase): marker via orthology, IEA based on Ddc (Rno)
- sod-2 (Superoxide dismutase): marker via orthology, IEA based on SOD2 (Hsa)
- nep-11 (Neprilysin-11): marker via orthology, IEA based on Ece1 (Rno)
- gpx-3 (Glutathione peroxidase 3): marker via orthology, IEA based on GPX3 (Hsa), Gpx1 (Rno), Gpx3 (Rno)
- gpx-2 (Glutathione peroxidase;Glutathione peroxidase 2): marker via orthology, IEA based on GPX4 (Hsa)
- gpx-7 (Glutathione peroxidase): marker via orthology, IEA based on GPX4 (Hsa)
- srp-2 (Serpin domain-containing protein): marker via orthology, IEA based on Serpinc1 (Rno)
- rhi-1 (putative rho GDP-dissociation inhibitor): implicated via orthology, IEA based on Arhgdia (Mmu)
- unc-105 (Degenerin-like protein unc-105): implicated via orthology, IEA based on Scnn1a (Rno), Scnn1b (Rno) | marker via orthology, IEA based on Scnn1a (Rno), Scnn1b (Rno), Scnn1g (Rno)
- cdh-4 (Cadherin-4): implicated via orthology, IEA based on Fat1 (Mmu)
- mec-4 (Degenerin mec-4): marker via orthology, IEA based on Scnn1a (Rno), Scnn1b (Rno), Scnn1g (Rno) | implicated via orthology, IEA based on Scnn1a (Rno), Scnn1b (Rno)

Further genes annotated to more specific terms (30):
- pcaf-1 (histone acetyltransferase)
- F49F1.9 (Galectin)
- npp-5 (Nuclear pore complex protein 5)
- clc-5 (Clc-like protein 5)
- daam-1 (FH2 domain-containing protein)
- dgk-2 (DAGKc domain-containing protein;Diacylglycerol kinase)
- npp-15 (Nuclear pore complex protein 15)
- epi-1 (Laminin-like protein epi-1)
- npp-6 (NUP160 middle TPR domain-containing protein)
- npp-2 (Nuclear pore complex protein Nup85)
- F49F1.18 (Galectin)
- C27C7.5 (Galectin)
- sta-1 (Signal transducer and activator of transcription 1)
- npp-13 (Nuclear pore protein)
- lam-1 (Laminin subunit beta-1)
- vab-19 (ANK_REP_REGION domain-containing protein)
- trp-1 (Transient receptor ion channel domain-containing protein;Transient-receptor-potential-like protein)
- tbc-9 (Rab-GAP TBC domain-containing protein)
- F46A8.4 (Galectin)
- tns-1 (Tensin homolog)
- smrc-1 (SWI/SNF-related matrix-associated actin-dependent regulator of chromatin subfamily A-like protein 1 homolog)
- sto-2 (Stomatin-2)
- F49F1.10 (Galectin)
- magi-1 (Guanylate kinase;Membrane-associated guanylate kinase, WW and PDZ domain-containing protein 2;PDZ domain-containing protein)
- nex-2 (Annexin)
- F46A8.5 (Galectin)
- npp-3 (Nuclear Pore complex Protein)
- gsnl-1 (Gelsolin-like protein 1)
- dyc-1 (Dystrophin-like protein 1)
- F46A8.8 (Galectin)

Disease: nephrotic syndrome
A nephrosis characterized by marked increase in glomerular protein permeability resulting in marked elevation of urine protein levels, hypoalbuminemia, hyperlipidemia, and hypercoagulability.
Identifier: DOID:1184
Synonyms: Nephrotic Syndromes
Parent terms: is a syndrome; is a nephrosis
Child terms with annotated genes: Schimke immuno-osseous dysplasia (1); Pierson syndrome (2); lipoid nephrosis (8); familial nephrotic syndrome (31)
